Set: MP_FACIAL_HYPEROSTOSIS
Species: Mus musculus
Database: MSigDB 2026.2.Mm, Mammalian Phenotype Ontology
Description: excessive growth of the facial bones
Exact source: MP:0030418

Members (5):
Slc26a2, Ano5, Ski, Ank, Fam20c
